# lipid export from cell

Organism: Gallus gallus
Source: Gene Ontology annotations
Aspect: biological process
Evidence codes: IEA electronic annotation

The directed movement of a lipid from a cell, into the extracellular region.

Genes annotated directly (1):
- SURF4 (surfeit 4): involved in, IEA

Further genes annotated to more specific terms (7):
INHBA WNK4 FZD4 TGFB1 KCNQ1 NOS2 FSHB

Identifier: GO:0140353
Parent terms: is a lipid transport; is a export from cell
Child terms with annotated genes: prostaglandin secretion (1); steroid hormone secretion (6)
